Organism: Rattus norvegicus
Source: miEAA, GO Annotations indirect mature

microRNAs (1):
- rno-miR-145-5p

microRNA set: mitochondrial nucleoid (GO:0042645)
